NAD transport (GO:0043132)
Mus musculus, miEAA, GO Annotations indirect mature

microRNAs (6):
mmu-miR-1195, mmu-miR-1199-5p, mmu-miR-1896, mmu-miR-216b-5p, mmu-miR-3089-5p, mmu-miR-5135
